Gene set: PMC10037107-JEM 20221755 TableS6.docx-0-IL4-WT-STAT6 Targets In Jurkats 2 STAT6
Species: Homo sapiens
Database: Enrichr library Rummagene transcription factors
Study: PMC10037107
Set type: gene sets mined from supplementary tables of open-access papers
Resource: https://rummagene.com/

Genes (15):
ABCD3, COX20, DCK, DENR, GRK6, IRF2BP2, LZTFL1, NDUFA5, SCOC, SGCB, SMIM26, SNX10, STAMBPL1, TEX30, UBE2B
